# BL2460 (DDX17)

Organism: Homo sapiens
Source: Harmonizome dataset NURSA Protein Complexes
Set type: protein complex
Association: protein-protein complex associations by identification of protein in complex recovered using IP-MS
Measurement: protein complex by immuno-precipitation followed by mass spectrometry

Genes (131):
- ACTB (actin beta)
- ACTC1 (actin alpha cardiac muscle 1)
- ACTL6A (actin like 6A)
- ARHGEF2 (Rho/Rac guanine nucleotide exchange factor 2)
- ATAD5 (ATPase family AAA domain containing 5)
- ATM (ATM serine/threonine kinase)
- C4B (complement C4B (Chido/Rodgers blood group))
- CDC5L (cell division cycle 5 like)
- CDC6 (cell division cycle 6)
- CHD3 (chromodomain helicase DNA binding protein 3)
- CHD8 (chromodomain helicase DNA binding protein 8)
- CLASP1 (cytoplasmic linker associated protein 1)
- CLASP2 (cytoplasmic linker associated protein 2)
- CNOT1 (CCR4-NOT transcription complex subunit 1)
- CNOT10 (CCR4-NOT transcription complex subunit 10)
- CNOT12 (CCR4-NOT transcription complex subunit 12)
- DDX17 (DEAD-box helicase 17)
- DDX3Y (DEAD-box helicase 3 Y-linked)
- DDX5 (DEAD-box helicase 5)
- DDX52 (DExD-box helicase 52)
- DLAT (dihydrolipoamide S-acetyltransferase)
- DSP (desmoplakin)
- EEF1A1 (eukaryotic translation elongation factor 1 alpha 1)
- EEF1A2 (eukaryotic translation elongation factor 1 alpha 2)
- EEF1G (eukaryotic translation elongation factor 1 gamma)
- EFTUD2 (elongation factor Tu GTP binding domain containing 2)
- EIF3J (eukaryotic translation initiation factor 3 subunit J)
- EIF4A1 (eukaryotic translation initiation factor 4A1)
- EP400 (E1A binding protein p400)
- EPRS1 (glutamyl-prolyl-tRNA synthetase 1)
- EXOSC6 (exosome component 6)
- FHL3 (four and a half LIM domains 3)
- GATAD2A (GATA zinc finger domain containing 2A)
- GTF2I (general transcription factor IIi)
- GTF3C3 (general transcription factor IIIC subunit 3)
- HCFC1 (host cell factor C1)
- HDAC1 (histone deacetylase 1)
- HEATR1 (HEAT repeat containing 1)
- HELLS (helicase, lymphoid specific)
- HNRNPD (heterogeneous nuclear ribonucleoprotein D)
- HNRNPK (heterogeneous nuclear ribonucleoprotein K)
- HNRNPR (heterogeneous nuclear ribonucleoprotein R)
- HNRNPU (heterogeneous nuclear ribonucleoprotein U)
- HSP90AA1 (heat shock protein 90 alpha family class A member 1)
- HSP90B1 (heat shock protein 90 beta family member 1)
- HSPA1B (heat shock protein family A (Hsp70) member 1B)
- HSPA1L (heat shock protein family A (Hsp70) member 1 like)
- HSPA5 (heat shock protein family A (Hsp70) member 5)
- HSPA6 (heat shock protein family A (Hsp70) member 6)
- HSPA8 (heat shock protein family A (Hsp70) member 8)
- HSPA9 (heat shock protein family A (Hsp70) member 9)
- INF2 (inverted formin 2)
- KIF11 (kinesin family member 11)
- KIF23 (kinesin family member 23)
- KIFC1 (kinesin family member C1)
- LARP1 (La ribonucleoprotein 1, translational regulator)
- LARS1 (leucyl-tRNA synthetase 1)
- LGALS3 (galectin 3)
- LMNA (lamin A/C)
- LUC7L (LUC7 like)
- MAD1L1 (mitotic arrest deficient 1 like 1)
- MAGED2 (MAGE family member D2)
- MAST1 (microtubule associated serine/threonine kinase 1)
- MATR3 (matrin 3)
- MKI67 (marker of proliferation Ki-67)
- MTA2 (metastasis associated 1 family member 2)
- MYH9 (myosin heavy chain 9)
- NFRKB (nuclear factor related to kappaB binding protein)
- NIBAN2 (niban apoptosis regulator 2)
- NOP58 (NOP58 ribonucleoprotein)
- NUMA1 (nuclear mitotic apparatus protein 1)
- NUP153 (nucleoporin 153)
- PARP1 (poly(ADP-ribose) polymerase 1)
- PATL1 (PAT1 homolog 1, processing body mRNA decay factor)
- PCBP1 (poly(rC) binding protein 1)
- PCBP2 (poly(rC) binding protein 2)
- PDXDC1 (pyridoxal dependent decarboxylase domain containing 1)
- PNO1 (partner of NOB1 homolog)
- POLR1A (RNA polymerase I subunit A)
- PRPF40A (pre-mRNA processing factor 40A)
- QKI (QKI, KH domain containing RNA binding)
- RACGAP1 (Rac GTPase activating protein 1)
- RAD21 (RAD21 cohesin complex component)
- RAD50 (RAD50 double strand break repair protein)
- RANGAP1 (Ran GTPase activating protein 1)
- RARS1 (arginyl-tRNA synthetase 1)
- RAVER1 (ribonucleoprotein, PTB binding 1)
- RBBP5 (RB binding protein 5, histone lysine methyltransferase complex subunit)
- RBM10 (RNA binding motif protein 10)
- RBM15 (RNA binding motif protein 15)
- RBM23 (RNA binding motif protein 23)
- RBM25 (RNA binding motif protein 25)
- RBM39 (RNA binding motif protein 39)
- RBMXL1 (RBMX like 1)
- RFC2 (replication factor C subunit 2)
- RFC3 (replication factor C subunit 3)
- RFC4 (replication factor C subunit 4)
- RIF1 (replication timing regulatory factor 1)
- RPL13 (ribosomal protein L13)
- RPL19 (ribosomal protein L19)
- RPL29 (ribosomal protein L29)
- RPL6 (ribosomal protein L6)
- RPL8 (ribosomal protein L8)
- RPRD2 (regulation of nuclear pre-mRNA domain containing 2)
- RPS3A (ribosomal protein S3A)
- RPS8 (ribosomal protein S8)
- RUVBL1 (RuvB like AAA ATPase 1)
- SCAF8 (SR-related CTD associated factor 8)
- SEPTIN7 (septin 7)
- SEPTIN9 (septin 9)
- SPAG5 (sperm associated antigen 5)
- SRP68 (signal recognition particle 68)
- SRRM1 (serine and arginine repetitive matrix 1)
- TAF6 (TATA-box binding protein associated factor 6)
- TARDBP (TAR DNA binding protein)
- TCOF1 (treacle ribosome biogenesis factor 1)
- TMPO (thymopoietin)
- TOP2A (DNA topoisomerase II alpha)
- TOP2B (DNA topoisomerase II beta)
- TPR (translocated promoter region, nuclear basket protein)
- TPX2 (TPX2 microtubule nucleation factor)
- TRIP13 (thyroid hormone receptor interactor 13)
- TUBA3E (tubulin alpha 3e)
- TUBB (tubulin beta class I)
- TUBB4B (tubulin beta 4B class IVb)
- TUBB6 (tubulin beta 6 class V)
- VIM (vimentin)
- WAPL (WAPL cohesin release factor)
- WDR82 (WD repeat domain 82)
- XRCC6 (X-ray repair cross complementing 6)
- ZC3HAV1 (zinc finger CCCH-type containing, antiviral 1)
